Organism: Homo sapiens
Source: Comparative Toxicogenomics Database

Marker or mechanism genes (4):
- GLRA1 (glycine receptor alpha 1): PMID 18175347, 9927632
- GPHN (gephyrin): OMIM 149400
- SLC6A5 (solute carrier family 6 member 5): PMID 25480793
- GLRB (glycine receptor beta): OMIM 614619

Disease: Hyperexplexia hereditary
Identifier: MESH:C538136
